lipoprotein particle receptor activity
Homo sapiens, Harmonizome dataset GO Molecular Function Annotations 2015

Combining with a lipoprotein particle and delivering the lipoprotein particle into the cell via endocytosis. A lipoprotein particle, also known as a lipoprotein, is a clathrate complex consisting of a lipid enwrapped in a protein host without covalent binding in such a way that the complex has a hydrophilic outer surface consisting of all the protein and the polar ends of any phospholipids. (Gene Ontology, GO_0030228)

Link: http://amigo.geneontology.org/amigo/term/GO:0030228
Set type: molecular function

Genes (14):
OLR1 SCARB1 STAB2 LRP8 VLDLR ILDR1 LRP6 APOBR LRP12 CXCL16 LDLR CD36 LRP1B STAB1
